Organism: Homo sapiens
Source: Harmonizome dataset PFOCR Pathway Figure Associations 2024
Set type: pathway
Association: protein-pathway associations extracted from figures in published literature
Measurement: association by literature curation

Genes (17):
- ATG7 (autophagy related 7)
- BAP1 (BRCA1 associated deubiquitinase 1)
- CUL1 (cullin 1)
- FBXW7 (F-box and WD repeat domain containing 7)
- HECTD3 (HECT domain E3 ubiquitin protein ligase 3)
- HUWE1 (HECT, UBA and WWE domain containing E3 ubiquitin protein ligase 1)
- NEDD4 (NEDD4 E3 ubiquitin protein ligase)
- RBX1 (ring-box 1)
- RNF126 (ring finger protein 126)
- RNF138 (ring finger protein 138)
- SKP2 (S-phase kinase associated protein 2)
- TRIM25 (tripartite motif containing 25)
- UBA5 (ubiquitin like modifier activating enzyme 5)
- UBA6 (ubiquitin like modifier activating enzyme 6)
- UBA7 (ubiquitin like modifier activating enzyme 7)
- UBC (ubiquitin C)
- WWP1 (WW domain containing E3 ubiquitin protein ligase 1)

Gene set: PMC10152985__F15
Protein posttranslational modifications in health and diseases: Functions, regulatory mechanisms, and therapeutic implications (Pathway Figure Optical Character Recognition, )
Study: PMC10152985
Link: https://pfocr.wikipathways.org/figures/PMC10152985__F15.html
